microRNA set: RP4-803J11.2
Species: Homo sapiens
Database: miEAA, NPInter mature

microRNAs (2):
- hsa-miR-212-5p
- hsa-miR-132-3p
